GOSR1
Homo sapiens, Harmonizome dataset Pathway Commons Protein-Protein Interactions

golgi SNAP receptor complex member 1. This gene encodes a trafficking membrane protein which transports proteins among the endoplasmic reticulum and the Golgi and between Golgi compartments. This protein is considered an essential component of the Golgi SNAP receptor (SNARE) complex. Alternatively spliced transcript variants encoding distinct isoforms have been found for this gene. [provided by RefSeq, Jul 2008] (NCBI Entrez Gene Database, 9527)

Link: http://www.ncbi.nlm.nih.gov/gene/9527
Set type: interacting protein
Association: protein-protein associations from low-throughput or high-throughput protein-protein interaction data
Measurement: association by data aggregation

Genes (697):
ABI1 ABR ACAP2 ACOT11 ACSF2 ACTN4 ADAM10 ADRM1 AGK AHNAK AIDA AKT1S1 ANAPC7 ANKFY1 ANKRD11 ANXA1 ANXA11 ANXA2 ANXA3 ANXA4 ANXA5 ANXA6 ANXA7 ANXA9 AP1G1
AP1M2 AP1S1 AP2A1 AP2A2 AP2B1 AP2M1 AP3B1 AP3D1 AP3M1 AP3S1 APP APPL2 ARAF ARAP1 ARAP3 ARCN1 ARF1 ARF4 ARF6 ARFGEF1 ARFGEF2 ARFRP1 ARHGAP1 ARHGAP17 ARHGAP18
ARHGAP35 ARHGAP8 ARHGEF1 ARHGEF10L ARHGEF2 ARHGEF26 ARL1 ARL15 ARL2 ARL5A ARL6IP1 ARL8A ARL8B ASAH1 ASPSCR1 ATG3 ATG5 ATG7 ATM ATP6V0C ATP6V0D1 ATP6V1A ATP6V1B2 ATP6V1C1 ATP6V1C2
ATP6V1D ATP6V1E1 ATP6V1G1 ATP6V1H ATR BAIAP2 BAZ1A BAZ1B BCAP29 BCAP31 BCCIP BET1 BET1L BIN1 BLOC1S1 BLOC1S2 BLOC1S4 BLOC1S5 BLOC1S6 BNIP1 CAB39 CACYBP CADPS2 CALM1 CALR
CANX CASK CCDC50 CCND1 CDC23 CDC42 CDC42BPB CDC42BPG CDC42SE2 CDC5L CDIPT CDK1 CDK11A CDK4 CDK5 CENPV CFL1 CHD3 CHD4 CHEK1 CHMP1A CHMP1B CHMP2A CHMP5 CHMP6
CHP1 CIB1 CISD2 CKAP5 CLASP2 CLCN7 CLN5 CLPB CLTA CLTC CNN2 CNPY3 COG3 COG4 COG5 COMMD3 COPB1 COPB2 COPE COPG1 COPZ1 CPLX1 CPNE1 CPNE3 CSNK1A1
CSNK1D CSNK2A2 CTNNB1 CTNND1 CTSA CUX1 DCTN2 DCTN3 DGKK DGKQ DIAPH1 DIDO1 DNM1L DNM2 DNMBP DOCK1 DOCK5 DOCK6 DOP1B DSC1 DST DTNBP1 DUSP3 DYNC1H1 DYNC1I2
DYNC1LI1 DYNC1LI2 DYNLL1 DYNLRB1 EBI3 ECSIT EGFR EHD1 EHD4 EIF2B1 EIF2B2 EIF2B3 EIF2B4 EIF2B5 EIF2D ELMO3 EPB41L2 EPB41L5 EPHA2 EPHB2 EPS8 EPS8L2 EPS8L3 ERBB3 ERBIN
ERGIC1 ERGIC2 ERGIC3 ERLIN1 ERLIN2 EXOC1 EXOC2 EXOC3 EXOC4 EXOC5 EXOC6 EXOC7 EXOC8 EXPH5 FERMT1 FGD3 FGD4 FIG4 FLII FLNB FLOT1 FMO1 FNBP1L FRMPD3 GAA
GABARAPL2 GADD45GIP1 GALC GAPVD1 GBA1 GBF1 GDI2 GIGYF2 GLYR1 GM2A GNA11 GNAI1 GNAI2 GNAI3 GNAQ GNAS GNB1 GOLGA7 GOLIM4 GOLPH3 GOLPH3L GOLT1B GOPC GOSR2 GPRC5A
GRB2 GRIPAP1 GRTP1 GSK3B GTPBP1 HAUS1 HAUS3 HAX1 HCFC1 HGS HIP1 HIP1R HLA-B HLA-C HNF4A HOOK1 HOOK2 HSPA1B HTT IL27RA ILK ILKAP IPCEF1 IQGAP1 IQGAP2
IQGAP3 IRF9 IST1 ITPK1 JAK1 KHDRBS1 KIF11 KIF1A KIF20B KIF2A KIF4A KIF5B KIFC1 KLC1 KLC2 KLC4 KNTC1 LAMP1 LAMP2 LAMTOR3 LANCL1 LEMD3 LGMN LGR5 LIN7C
LMO7 LRBA LRCH4 LRP10 LSG1 LYN MAD2L1 MAP1S MAP2K2 MAP2K3 MAP2K4 MAPK1 MAPK13 MAPK14 MAPK3 MAPK7 MAPK8 MAPK8IP3 MAPKAPK2 MAPKAPK3 MAPRE1 MARK2 MCM2 MOB1B MON2
MOSPD2 MTOR MVB12A MVP MYH9 MYO6 MYO7B MYOF NAAA NAGLU NAPA NAPG NCAPG NCSTN NEDD1 NEK6 NEK9 NEU1 NF1 NF2 NIBAN2 NKIRAS2 NRAS NRBP1 NSF
NSMCE3 NUDC NUP50 OSBP OSBPL10 OSBPL11 OSBPL3 OSBPL8 OXSR1 PACSIN2 PCTP PCYOX1 PDCD4 PDCD6 PDCD6IP PDS5A PDS5B PDZD8 PGAM5 PHB1 PHB2 PHLDA2 PHLDA3 PICK1 PIK3C2B
PIK3R1 PIK3R4 PIN1 PITPNA PITPNB PITPNM1 PKN2 PKP1 PLA2G4A PLA2G4B PLEC PLEK2 PLEKHA1 PLEKHA2 PLEKHA5 PLEKHA7 PLEKHF2 PLEKHG3 PLEKHH1 PLIN3 PLS1 PMF1 PPM1A PPM1B PPP1CA
PPP1CB PPP1R7 PPP1R9B PPP2CA PPP2R1B PPP2R2A PPP4R3A PPP5C PPT1 PRAF2 PRKAA1 PRKAB1 PRKAG1 PRKAR2A PRKCD PRKDC PSAP PSEN1 PTK2 PTK2B PTP4A1 PTPN1 PTPN6 PTPN9 RAB10
RAB11B RAB13 RAB14 RAB17 RAB18 RAB19 RAB1A RAB1B RAB20 RAB21 RAB23 RAB25 RAB2A RAB33B RAB35 RAB3GAP1 RAB3GAP2 RAB43 RAB5A RAB5B RAB5C RAB6A RAB7A RAB8A RAB9A
RABAC1 RABEP1 RABL2A RABL3 RABL6 RAC1 RACGAP1 RACK1 RALA RALB RAN RANBP1 RANBP17 RANGAP1 RAP1A RAP1GDS1 RAP2B RAPGEF4 RASL11A RB1 RBX1 REPS1 RHEB RHOA RHOF
RHOG RHOT1 RHOT2 RIC8A RIF1 RIMS1 RIN1 RINT1 RMND1 ROCK1 RPS6KA1 RPS6KA3 RPS6KA4 RPS6KA5 RRAS RRAS2 RSF1 RSU1 RTN3 RUFY1 SACM1L SAR1A SASH3 SCAMP1 SCAMP2
SCAMP3 SCAMP4 SCARB2 SCFD1 SCFD2 SCP2 SCYL1 SDF4 SEC22B SEC23A SEC31A SEC61A1 SEC61B SEC61G SEL1L SELENBP1 SEPTIN10 SEPTIN11 SEPTIN14 SEPTIN2 SEPTIN7 SEPTIN8 SEPTIN9 SFT2D2 SFT2D3
SGK3 SH2D3A SH3BP1 SH3GL2 SH3GLB1 SH3GLB2 SHB SHD SIGMAR1 SKP1 SLC25A33 SLC30A9 SMAD2 SMAD4 SMC1A SMC2 SMC3 SMC4 SNAP23 SNAP25 SNAP29 SNAPIN SNF8 SNPH SNTB2
SNX1 SNX12 SNX13 SNX14 SNX15 SNX17 SNX2 SNX27 SNX3 SNX4 SNX5 SNX6 SNX7 SNX8 SNX9 SPC25 SPECC1L SPTBN1 STAG1 STAM STAMBPL1 STARD10 STARD5 STARD7 STAT1
STAT3 STAT5A STAT5B STAT6 STEAP3 STK38 STK39 STOML2 STX12 STX16 STX17 STX18 STX3 STX4 STX5 STX7 STXBP2 STXBP3 SWAP70 SYK SYNE2 SYNJ2BP TAGLN2 TAOK1 TAOK3
TAP1 TAP2 TBC1D1 TBC1D10B TBC1D15 TBC1D17 TBC1D4 TBC1D9B TEC TELO2 TFRC TGFBRAP1 TJP1 TJP2 TLN1 TLN2 TM9SF1 TMED1 TMED10 TNFAIP8 TNK1 TOM1 TP53BP2 TPX2 TRAPPC3
TRAPPC4 TRAPPC5 TRIM24 TRIM28 TRRAP TSC1 TSG101 TTC19 TTI1 TUBGCP2 TXLNA TXLNG UBC UCHL3 UHRF1 ULK3 UNC93B1 URGCP USE1 USH1C USO1 USP8 USP9X VAC14 VAMP3
VAMP7 VAMP8 VAPA VAPB VASP VAV2 VIPAS39 VPS11 VPS16 VPS18 VPS25 VPS26A VPS28 VPS29 VPS33A VPS33B VPS35 VPS36 VPS37B VPS39 VPS45 VPS4A VPS4B VPS51 VPS52
VRK1 VTA1 VTI1A WASF2 WASH2P WASHC2A WASHC4 WASHC5 WASL WDFY1 WDFY3 WLS XPO4 XPO7 XPOT YIF1A YKT6 ZFPL1 ZFYVE1 ZW10 ZWILCH ZWINT
